Secretory cells, Intestine
Homo sapiens, singleCellBase

Subtypes: A-Cells/M-Cells; D-Cells; Enterochromaffin Cells; I-Cells; L-Cells; N-Cells; Paneth
Papers: Spatiotemporal analysis of Human intestinal development at single-cell resolution
Tissue: Intestine

Markers, PMID 33406409 (3):
- MLN (motilin)
- GHRL (ghrelin and obestatin prepropeptide)
- CLEC4G (C-type lectin domain family 4 member G)

Markers, PMID 33406409 (3):
- HHEX (hematopoietically expressed homeobox)
- PCP4 (Purkinje cell protein 4)
- SST (somatostatin)

Markers, PMID 33406409 (3):
- CHGA (chromogranin A)
- RXFP4 (relaxin family peptide/INSL5 receptor 4)
- TPH1 (tryptophan hydroxylase 1)

Markers, PMID 33406409 (3):
- CCK (cholecystokinin)
- GC (GC vitamin D binding protein)
- TDO2 (tryptophan 2,3-dioxygenase)

Markers, PMID 33406409 (3):
- GCG (glucagon)
- PYY (peptide YY)
- UCN3 (urocortin 3)

Markers, PMID 33406409 (3):
HOPX MEP1A NTS

Markers, PMID 33406409 (3):
- DEFA5 (defensin alpha 5)
- DEFA6 (defensin alpha 6)
- PRSS2 (serine protease 2)
